GO term: oxygen binding
Species: Sus scrofa
Database: Gene Ontology annotations
Description: Binding to oxygen (O2).
Identifier: GO:0019825
Parent terms: is a small molecule binding
Aspect: molecular function
Evidence codes: IBA biological aspect of ancestor; IEA electronic annotation; ISS sequence or structural similarity

Genes annotated directly (2):
- ALB (albumin): contributes to, ISS
- NGB (neuroglobin): enables, IEA; ISS; IBA

Genes annotated directly: enables, IEA (17):
- P02009
- MB (myoglobin)
- HBQ1 (hemoglobin subunit theta 1)
- P04246
- HBB (hemoglobin, beta)
- CYP2C33 (cytochrome P450 family 2 subfamily C member 33)
- A0A287BS91
- HBM (hemoglobin subunit mu)
- LOC110259958 (hemoglobin subunit alpha)
- HBA
- HBZ (hemoglobin subunit zeta)
- CBS (cystathionine beta-synthase)
- CYGB (cytoglobin)
- CYP2F1 (cytochrome P450 family 2 subfamily F member 1)
- HBE1 (hemoglobin subunit epsilon 1)
- F1RII5
- ADGB (androglobin)
